GO term: response to toxic substance
Species: Danio rerio
Database: Gene Ontology annotations
Description: Any process that results in a change in state or activity of a cell or an organism (in terms of movement, secretion, enzyme production, gene expression, etc.) as a result of a toxic stimulus.
Identifier: GO:0009636
Parent terms: is a response to chemical
Child terms with annotated genes: cellular response to toxic substance (46); detoxification (57)
Aspect: biological process
Evidence codes: IDA direct assay; IMP mutant phenotype

Genes annotated directly (2):
- arnt (aryl hydrocarbon receptor nuclear translocator): acts upstream of or within, IMP PMID:16936225
- nr1i2 (nuclear receptor subfamily 1, group I, member 2): acts upstream of or within, IDA PMID:27207027

Further genes annotated to more specific terms (57):
cat, gpx9, mapda, pnkd, ptgs1, sod1, gsr, tpo, gsto2, cygb2, srxn1, pcsk1nl, gpx2, slc47a2.1, cygb1, ubiad1, duox, slc30a1b, vtg1, mpx, selenot2, abcc4, gpx3, ltc4s, txnrd3,
gpx8, slc30a1a, lancl1, gpx1b, alox5ap, selenou1a, slc47a5, slc30a10, txnrd2.2, gatd1, prdx1, gstk1, nxn, pxdn, hagh, abcb7, gpx4a, gpx1a, abcg2d, gpx4b, epx, gstk2, abcc1, akr1a1b, selenot1a,
sod3b, park7, akr1a1a, slc47a2.2, slc47a1, mb, adh5l
